Human papillomavirus infection (part 1 of 2)
Homo sapiens, miEAA, KEGG mature

microRNAs (2149):
hsa-let-7a-3p, hsa-let-7a-5p, hsa-let-7b-3p, hsa-let-7b-5p, hsa-let-7c-3p, hsa-let-7c-5p, hsa-let-7d-5p, hsa-let-7e-5p, hsa-let-7f-1-3p, hsa-let-7f-2-3p, hsa-let-7f-5p, hsa-let-7g-5p, hsa-let-7i-5p, hsa-miR-1-3p, hsa-miR-1-5p, hsa-miR-100-5p, hsa-miR-101-3p, hsa-miR-101-5p, hsa-miR-103a-3p, hsa-miR-103b, hsa-miR-105-5p, hsa-miR-106a-3p, hsa-miR-106a-5p, hsa-miR-106b-3p, hsa-miR-106b-5p,
hsa-miR-107, hsa-miR-10a-3p, hsa-miR-10a-5p, hsa-miR-10b-3p, hsa-miR-10b-5p, hsa-miR-1178-3p, hsa-miR-1178-5p, hsa-miR-1179, hsa-miR-1182, hsa-miR-1183, hsa-miR-1184, hsa-miR-1185-1-3p, hsa-miR-1185-2-3p, hsa-miR-1185-5p, hsa-miR-1193, hsa-miR-1197, hsa-miR-1199-3p, hsa-miR-1199-5p, hsa-miR-1200, hsa-miR-1202, hsa-miR-1205, hsa-miR-1206, hsa-miR-1207-3p, hsa-miR-1207-5p, hsa-miR-122-3p,
hsa-miR-122-5p, hsa-miR-1224-3p, hsa-miR-1224-5p, hsa-miR-1225-3p, hsa-miR-1226-3p, hsa-miR-1226-5p, hsa-miR-1227-3p, hsa-miR-1228-3p, hsa-miR-1228-5p, hsa-miR-1229-3p, hsa-miR-122b-3p, hsa-miR-122b-5p, hsa-miR-1231, hsa-miR-1233-3p, hsa-miR-1233-5p, hsa-miR-1234-3p, hsa-miR-1236-3p, hsa-miR-1236-5p, hsa-miR-1237-3p, hsa-miR-1237-5p, hsa-miR-1238-3p, hsa-miR-1238-5p, hsa-miR-124-3p, hsa-miR-124-5p, hsa-miR-1243,
hsa-miR-1244, hsa-miR-1245a, hsa-miR-1245b-3p, hsa-miR-1246, hsa-miR-1247-3p, hsa-miR-1247-5p, hsa-miR-1248, hsa-miR-1249-5p, hsa-miR-1250-3p, hsa-miR-1251-5p, hsa-miR-1252-3p, hsa-miR-1252-5p, hsa-miR-1253, hsa-miR-1255a, hsa-miR-1255b-2-3p, hsa-miR-1255b-5p, hsa-miR-1256, hsa-miR-1257, hsa-miR-1258, hsa-miR-125a-3p, hsa-miR-125a-5p, hsa-miR-125b-1-3p, hsa-miR-125b-5p, hsa-miR-126-3p, hsa-miR-126-5p,
hsa-miR-1260b, hsa-miR-1261, hsa-miR-1262, hsa-miR-1263, hsa-miR-1264, hsa-miR-1265, hsa-miR-1266-3p, hsa-miR-1266-5p, hsa-miR-1267, hsa-miR-1268a, hsa-miR-1268b, hsa-miR-127-5p, hsa-miR-1270, hsa-miR-1271-3p, hsa-miR-1271-5p, hsa-miR-1272, hsa-miR-1273h-3p, hsa-miR-1273h-5p, hsa-miR-1275, hsa-miR-1276, hsa-miR-1277-3p, hsa-miR-1277-5p, hsa-miR-1278, hsa-miR-1279, hsa-miR-128-1-5p,
hsa-miR-128-3p, hsa-miR-1281, hsa-miR-1283, hsa-miR-1284, hsa-miR-1285-3p, hsa-miR-1286, hsa-miR-1287-5p, hsa-miR-1288-3p, hsa-miR-1288-5p, hsa-miR-129-1-3p, hsa-miR-129-2-3p, hsa-miR-129-5p, hsa-miR-1293, hsa-miR-1294, hsa-miR-1295b-3p, hsa-miR-1295b-5p, hsa-miR-1296-3p, hsa-miR-1296-5p, hsa-miR-1297, hsa-miR-1298-5p, hsa-miR-1299, hsa-miR-1301-3p, hsa-miR-1302, hsa-miR-1303, hsa-miR-1304-3p,
hsa-miR-1304-5p, hsa-miR-1305, hsa-miR-1306-3p, hsa-miR-1306-5p, hsa-miR-1307-3p, hsa-miR-130a-3p, hsa-miR-130a-5p, hsa-miR-130b-3p, hsa-miR-130b-5p, hsa-miR-132-3p, hsa-miR-132-5p, hsa-miR-1321, hsa-miR-1322, hsa-miR-1324, hsa-miR-133a-3p, hsa-miR-133a-5p, hsa-miR-133b, hsa-miR-134-3p, hsa-miR-134-5p, hsa-miR-1343-3p, hsa-miR-1343-5p, hsa-miR-135a-5p, hsa-miR-135b-3p, hsa-miR-135b-5p, hsa-miR-136-3p,
hsa-miR-136-5p, hsa-miR-137-3p, hsa-miR-138-1-3p, hsa-miR-138-2-3p, hsa-miR-138-5p, hsa-miR-139-3p, hsa-miR-139-5p, hsa-miR-140-3p, hsa-miR-140-5p, hsa-miR-141-3p, hsa-miR-141-5p, hsa-miR-142-3p, hsa-miR-142-5p, hsa-miR-143-3p, hsa-miR-143-5p, hsa-miR-144-3p, hsa-miR-144-5p, hsa-miR-145-3p, hsa-miR-145-5p, hsa-miR-1468-3p, hsa-miR-146a-5p, hsa-miR-146b-5p, hsa-miR-1470, hsa-miR-1471, hsa-miR-147a,
hsa-miR-147b-3p, hsa-miR-148a-3p, hsa-miR-148a-5p, hsa-miR-148b-3p, hsa-miR-148b-5p, hsa-miR-149-3p, hsa-miR-149-5p, hsa-miR-150-3p, hsa-miR-150-5p, hsa-miR-151a-3p, hsa-miR-151a-5p, hsa-miR-151b, hsa-miR-152-3p, hsa-miR-152-5p, hsa-miR-153-3p, hsa-miR-153-5p, hsa-miR-1537-3p, hsa-miR-1537-5p, hsa-miR-1538, hsa-miR-154-3p, hsa-miR-154-5p, hsa-miR-155-3p, hsa-miR-155-5p, hsa-miR-1587, hsa-miR-15a-3p,
hsa-miR-15a-5p, hsa-miR-15b-3p, hsa-miR-15b-5p, hsa-miR-16-1-3p, hsa-miR-16-2-3p, hsa-miR-16-5p, hsa-miR-17-3p, hsa-miR-17-5p, hsa-miR-181a-5p, hsa-miR-181b-2-3p, hsa-miR-181b-3p, hsa-miR-181b-5p, hsa-miR-181c-5p, hsa-miR-181d-3p, hsa-miR-181d-5p, hsa-miR-182-5p, hsa-miR-1825, hsa-miR-1827, hsa-miR-183-3p, hsa-miR-183-5p, hsa-miR-184, hsa-miR-185-3p, hsa-miR-185-5p, hsa-miR-186-3p, hsa-miR-186-5p,
hsa-miR-187-3p, hsa-miR-187-5p, hsa-miR-188-3p, hsa-miR-188-5p, hsa-miR-18a-3p, hsa-miR-18a-5p, hsa-miR-18b-3p, hsa-miR-18b-5p, hsa-miR-1908-3p, hsa-miR-1908-5p, hsa-miR-1909-3p, hsa-miR-1909-5p, hsa-miR-190a-3p, hsa-miR-190a-5p, hsa-miR-190b-5p, hsa-miR-191-5p, hsa-miR-1910-3p, hsa-miR-1910-5p, hsa-miR-1911-3p, hsa-miR-1912-3p, hsa-miR-1913, hsa-miR-1914-3p, hsa-miR-1914-5p, hsa-miR-1915-3p, hsa-miR-1915-5p,
hsa-miR-192-3p, hsa-miR-192-5p, hsa-miR-193a-3p, hsa-miR-193a-5p, hsa-miR-193b-3p, hsa-miR-193b-5p, hsa-miR-194-3p, hsa-miR-194-5p, hsa-miR-195-3p, hsa-miR-195-5p, hsa-miR-196a-3p, hsa-miR-196a-5p, hsa-miR-196b-3p, hsa-miR-196b-5p, hsa-miR-197-3p, hsa-miR-1972, hsa-miR-1976, hsa-miR-198, hsa-miR-199a-3p, hsa-miR-199a-5p, hsa-miR-199b-3p, hsa-miR-199b-5p, hsa-miR-19a-3p, hsa-miR-19b-1-5p, hsa-miR-19b-3p,
hsa-miR-200a-3p, hsa-miR-200a-5p, hsa-miR-200b-3p, hsa-miR-200b-5p, hsa-miR-200c-3p, hsa-miR-200c-5p, hsa-miR-202-3p, hsa-miR-202-5p, hsa-miR-203a-3p, hsa-miR-203a-5p, hsa-miR-203b-3p, hsa-miR-204-3p, hsa-miR-204-5p, hsa-miR-205-3p, hsa-miR-205-5p, hsa-miR-2052, hsa-miR-2053, hsa-miR-2054, hsa-miR-206, hsa-miR-208a-3p, hsa-miR-208a-5p, hsa-miR-208b-3p, hsa-miR-208b-5p, hsa-miR-20a-3p, hsa-miR-20a-5p,
hsa-miR-20b-3p, hsa-miR-20b-5p, hsa-miR-21-3p, hsa-miR-21-5p, hsa-miR-210-3p, hsa-miR-210-5p, hsa-miR-211-3p, hsa-miR-211-5p, hsa-miR-2110, hsa-miR-2113, hsa-miR-2114-3p, hsa-miR-2114-5p, hsa-miR-2115-3p, hsa-miR-2115-5p, hsa-miR-2116-3p, hsa-miR-2117, hsa-miR-212-3p, hsa-miR-212-5p, hsa-miR-214-3p, hsa-miR-214-5p, hsa-miR-215-3p, hsa-miR-215-5p, hsa-miR-216a-3p, hsa-miR-216a-5p, hsa-miR-216b-3p,
hsa-miR-216b-5p, hsa-miR-217-5p, hsa-miR-218-1-3p, hsa-miR-218-2-3p, hsa-miR-218-5p, hsa-miR-219a-1-3p, hsa-miR-219a-2-3p, hsa-miR-219a-5p, hsa-miR-219b-3p, hsa-miR-219b-5p, hsa-miR-22-3p, hsa-miR-221-3p, hsa-miR-221-5p, hsa-miR-222-3p, hsa-miR-222-5p, hsa-miR-223-3p, hsa-miR-223-5p, hsa-miR-224-3p, hsa-miR-224-5p, hsa-miR-2276-3p, hsa-miR-2276-5p, hsa-miR-2277-3p, hsa-miR-2278, hsa-miR-2355-5p, hsa-miR-2392,
hsa-miR-23a-3p, hsa-miR-23a-5p, hsa-miR-23b-3p, hsa-miR-23b-5p, hsa-miR-24-3p, hsa-miR-2467-3p, hsa-miR-2467-5p, hsa-miR-25-3p, hsa-miR-25-5p, hsa-miR-2681-3p, hsa-miR-2681-5p, hsa-miR-2682-3p, hsa-miR-2682-5p, hsa-miR-26a-1-3p, hsa-miR-26a-2-3p, hsa-miR-26a-5p, hsa-miR-26b-5p, hsa-miR-27a-3p, hsa-miR-27a-5p, hsa-miR-27b-3p, hsa-miR-27b-5p, hsa-miR-28-3p, hsa-miR-28-5p, hsa-miR-2861, hsa-miR-2909,
hsa-miR-296-3p, hsa-miR-296-5p, hsa-miR-297, hsa-miR-298, hsa-miR-299-3p, hsa-miR-299-5p, hsa-miR-29a-3p, hsa-miR-29a-5p, hsa-miR-29b-1-5p, hsa-miR-29b-2-5p, hsa-miR-29b-3p, hsa-miR-29c-3p, hsa-miR-29c-5p, hsa-miR-300, hsa-miR-301a-3p, hsa-miR-301a-5p, hsa-miR-301b-3p, hsa-miR-301b-5p, hsa-miR-302a-3p, hsa-miR-302a-5p, hsa-miR-302b-3p, hsa-miR-302b-5p, hsa-miR-302c-3p, hsa-miR-302c-5p, hsa-miR-302d-3p,
hsa-miR-302d-5p, hsa-miR-302e, hsa-miR-302f, hsa-miR-3064-3p, hsa-miR-3064-5p, hsa-miR-3065-3p, hsa-miR-3065-5p, hsa-miR-3074-5p, hsa-miR-30a-3p, hsa-miR-30a-5p, hsa-miR-30b-3p, hsa-miR-30b-5p, hsa-miR-30c-1-3p, hsa-miR-30c-2-3p, hsa-miR-30c-5p, hsa-miR-30d-3p, hsa-miR-30d-5p, hsa-miR-30e-3p, hsa-miR-30e-5p, hsa-miR-31-3p, hsa-miR-31-5p, hsa-miR-3115, hsa-miR-3116, hsa-miR-3117-3p, hsa-miR-3117-5p,
hsa-miR-3119, hsa-miR-3120-3p, hsa-miR-3120-5p, hsa-miR-3121-3p, hsa-miR-3121-5p, hsa-miR-3122, hsa-miR-3123, hsa-miR-3124-3p, hsa-miR-3125, hsa-miR-3126-3p, hsa-miR-3126-5p, hsa-miR-3127-3p, hsa-miR-3127-5p, hsa-miR-3129-3p, hsa-miR-3129-5p, hsa-miR-3130-3p, hsa-miR-3130-5p, hsa-miR-3133, hsa-miR-3134, hsa-miR-3135a, hsa-miR-3135b, hsa-miR-3136-3p, hsa-miR-3137, hsa-miR-3138, hsa-miR-3139,
hsa-miR-3140-3p, hsa-miR-3140-5p, hsa-miR-3143, hsa-miR-3144-3p, hsa-miR-3144-5p, hsa-miR-3145-5p, hsa-miR-3147, hsa-miR-3148, hsa-miR-3149, hsa-miR-3150a-3p, hsa-miR-3150b-3p, hsa-miR-3151-5p, hsa-miR-3152-3p, hsa-miR-3153, hsa-miR-3154, hsa-miR-3155a, hsa-miR-3155b, hsa-miR-3157-3p, hsa-miR-3157-5p, hsa-miR-3158-3p, hsa-miR-3158-5p, hsa-miR-3159, hsa-miR-3160-3p, hsa-miR-3160-5p, hsa-miR-3161,
hsa-miR-3162-3p, hsa-miR-3162-5p, hsa-miR-3163, hsa-miR-3164, hsa-miR-3165, hsa-miR-3166, hsa-miR-3169, hsa-miR-3170, hsa-miR-3171, hsa-miR-3173-3p, hsa-miR-3175, hsa-miR-3176, hsa-miR-3177-3p, hsa-miR-3177-5p, hsa-miR-3178, hsa-miR-3179, hsa-miR-3180, hsa-miR-3180-3p, hsa-miR-3180-5p, hsa-miR-3183, hsa-miR-3184-5p, hsa-miR-3185, hsa-miR-3187-3p, hsa-miR-3187-5p, hsa-miR-3188,
hsa-miR-3189-3p, hsa-miR-3189-5p, hsa-miR-3190-3p, hsa-miR-3190-5p, hsa-miR-3191-3p, hsa-miR-3191-5p, hsa-miR-3192-5p, hsa-miR-3193, hsa-miR-3194-3p, hsa-miR-3194-5p, hsa-miR-3196, hsa-miR-3199, hsa-miR-32-3p, hsa-miR-32-5p, hsa-miR-3200-3p, hsa-miR-3200-5p, hsa-miR-3201, hsa-miR-3202, hsa-miR-320a-3p, hsa-miR-320b, hsa-miR-320c, hsa-miR-320d, hsa-miR-320e, hsa-miR-323a-3p, hsa-miR-323a-5p,
hsa-miR-323b-3p, hsa-miR-324-3p, hsa-miR-324-5p, hsa-miR-325, hsa-miR-326, hsa-miR-328-3p, hsa-miR-328-5p, hsa-miR-329-3p, hsa-miR-329-5p, hsa-miR-330-3p, hsa-miR-330-5p, hsa-miR-331-3p, hsa-miR-331-5p, hsa-miR-335-3p, hsa-miR-335-5p, hsa-miR-338-3p, hsa-miR-338-5p, hsa-miR-339-3p, hsa-miR-339-5p, hsa-miR-33a-3p, hsa-miR-33a-5p, hsa-miR-33b-3p, hsa-miR-33b-5p, hsa-miR-340-3p, hsa-miR-340-5p,
hsa-miR-342-3p, hsa-miR-342-5p, hsa-miR-345-3p, hsa-miR-345-5p, hsa-miR-346, hsa-miR-34a-3p, hsa-miR-34a-5p, hsa-miR-34b-3p, hsa-miR-34b-5p, hsa-miR-34c-3p, hsa-miR-34c-5p, hsa-miR-3529-3p, hsa-miR-3605-3p, hsa-miR-3605-5p, hsa-miR-3606-3p, hsa-miR-3606-5p, hsa-miR-3609, hsa-miR-361-3p, hsa-miR-361-5p, hsa-miR-3611, hsa-miR-3612, hsa-miR-3613-3p, hsa-miR-3613-5p, hsa-miR-3614-3p, hsa-miR-3614-5p,
hsa-miR-3615, hsa-miR-3616-3p, hsa-miR-3616-5p, hsa-miR-3617-5p, hsa-miR-3618, hsa-miR-3619-3p, hsa-miR-3619-5p, hsa-miR-362-3p, hsa-miR-362-5p, hsa-miR-3620-3p, hsa-miR-3620-5p, hsa-miR-3621, hsa-miR-3622a-3p, hsa-miR-3622a-5p, hsa-miR-3622b-3p, hsa-miR-3622b-5p, hsa-miR-363-3p, hsa-miR-363-5p, hsa-miR-3646, hsa-miR-3648, hsa-miR-3649, hsa-miR-3650, hsa-miR-3652, hsa-miR-3655, hsa-miR-3658,
hsa-miR-3659, hsa-miR-365a-3p, hsa-miR-365a-5p, hsa-miR-365b-3p, hsa-miR-365b-5p, hsa-miR-3660, hsa-miR-3661, hsa-miR-3662, hsa-miR-3663-3p, hsa-miR-3663-5p, hsa-miR-3664-3p, hsa-miR-3664-5p, hsa-miR-3665, hsa-miR-3666, hsa-miR-3667-3p, hsa-miR-3668, hsa-miR-367-3p, hsa-miR-367-5p, hsa-miR-3671, hsa-miR-3672, hsa-miR-3674, hsa-miR-3675-3p, hsa-miR-3675-5p, hsa-miR-3678-3p, hsa-miR-3678-5p,
hsa-miR-3679-3p, hsa-miR-3679-5p, hsa-miR-3680-3p, hsa-miR-3681-3p, hsa-miR-3681-5p, hsa-miR-3682-3p, hsa-miR-3682-5p, hsa-miR-3684, hsa-miR-3685, hsa-miR-3686, hsa-miR-3688-5p, hsa-miR-3689a-3p, hsa-miR-3689b-3p, hsa-miR-3689c, hsa-miR-3689d, hsa-miR-369-3p, hsa-miR-3690, hsa-miR-3691-5p, hsa-miR-3692-3p, hsa-miR-3692-5p, hsa-miR-370-3p, hsa-miR-370-5p, hsa-miR-3714, hsa-miR-371a-5p, hsa-miR-371b-3p,
hsa-miR-371b-5p, hsa-miR-372-3p, hsa-miR-372-5p, hsa-miR-373-3p, hsa-miR-373-5p, hsa-miR-374a-3p, hsa-miR-374a-5p, hsa-miR-374b-3p, hsa-miR-374b-5p, hsa-miR-374c-3p, hsa-miR-374c-5p, hsa-miR-375-3p, hsa-miR-376a-3p, hsa-miR-376a-5p, hsa-miR-376b-3p, hsa-miR-376b-5p, hsa-miR-376c-3p, hsa-miR-376c-5p, hsa-miR-377-3p, hsa-miR-377-5p, hsa-miR-378a-3p, hsa-miR-378a-5p, hsa-miR-378b, hsa-miR-378c, hsa-miR-378d,
hsa-miR-378e, hsa-miR-378f, hsa-miR-378g, hsa-miR-378h, hsa-miR-378i, hsa-miR-378j, hsa-miR-379-3p, hsa-miR-379-5p, hsa-miR-380-3p, hsa-miR-380-5p, hsa-miR-381-3p, hsa-miR-381-5p, hsa-miR-382-3p, hsa-miR-382-5p, hsa-miR-383-3p, hsa-miR-383-5p, hsa-miR-384, hsa-miR-3907, hsa-miR-3909, hsa-miR-3910, hsa-miR-3911, hsa-miR-3912-5p, hsa-miR-3913-3p, hsa-miR-3913-5p, hsa-miR-3914,
hsa-miR-3915, hsa-miR-3916, hsa-miR-3918, hsa-miR-3919, hsa-miR-3920, hsa-miR-3922-3p, hsa-miR-3922-5p, hsa-miR-3923, hsa-miR-3924, hsa-miR-3925-5p, hsa-miR-3926, hsa-miR-3927-3p, hsa-miR-3927-5p, hsa-miR-3928-3p, hsa-miR-3929, hsa-miR-3934-3p, hsa-miR-3934-5p, hsa-miR-3936, hsa-miR-3937, hsa-miR-3938, hsa-miR-3940-5p, hsa-miR-3941, hsa-miR-3942-3p, hsa-miR-3942-5p, hsa-miR-3944-5p,
hsa-miR-3945, hsa-miR-3972, hsa-miR-3973, hsa-miR-3975, hsa-miR-3976, hsa-miR-3977, hsa-miR-3978, hsa-miR-409-3p, hsa-miR-409-5p, hsa-miR-410-3p, hsa-miR-411-3p, hsa-miR-411-5p, hsa-miR-412-3p, hsa-miR-421, hsa-miR-422a, hsa-miR-423-3p, hsa-miR-423-5p, hsa-miR-424-5p, hsa-miR-425-3p, hsa-miR-425-5p, hsa-miR-4251, hsa-miR-4252, hsa-miR-4253, hsa-miR-4254, hsa-miR-4255,
hsa-miR-4256, hsa-miR-4257, hsa-miR-4258, hsa-miR-4260, hsa-miR-4261, hsa-miR-4262, hsa-miR-4263, hsa-miR-4264, hsa-miR-4265, hsa-miR-4266, hsa-miR-4267, hsa-miR-4268, hsa-miR-4269, hsa-miR-4270, hsa-miR-4271, hsa-miR-4272, hsa-miR-4274, hsa-miR-4275, hsa-miR-4276, hsa-miR-4277, hsa-miR-4279, hsa-miR-4280, hsa-miR-4281, hsa-miR-4282, hsa-miR-4283,
hsa-miR-4284, hsa-miR-4286, hsa-miR-4287, hsa-miR-4288, hsa-miR-4289, hsa-miR-429, hsa-miR-4290, hsa-miR-4291, hsa-miR-4292, hsa-miR-4295, hsa-miR-4296, hsa-miR-4297, hsa-miR-4298, hsa-miR-4300, hsa-miR-4301, hsa-miR-4302, hsa-miR-4303, hsa-miR-4305, hsa-miR-4306, hsa-miR-4307, hsa-miR-4308, hsa-miR-431-5p, hsa-miR-4310, hsa-miR-4311, hsa-miR-4314,
hsa-miR-4316, hsa-miR-4317, hsa-miR-4318, hsa-miR-4319, hsa-miR-432-3p, hsa-miR-432-5p, hsa-miR-4320, hsa-miR-4322, hsa-miR-4323, hsa-miR-4324, hsa-miR-4325, hsa-miR-4326, hsa-miR-4328, hsa-miR-4329, hsa-miR-433-3p, hsa-miR-433-5p, hsa-miR-4418, hsa-miR-4420, hsa-miR-4423-3p, hsa-miR-4423-5p, hsa-miR-4424, hsa-miR-4425, hsa-miR-4426, hsa-miR-4427, hsa-miR-4428,
hsa-miR-4429, hsa-miR-4430, hsa-miR-4433a-3p, hsa-miR-4433a-5p, hsa-miR-4433b-3p, hsa-miR-4433b-5p, hsa-miR-4434, hsa-miR-4435, hsa-miR-4436a, hsa-miR-4436b-3p, hsa-miR-4436b-5p, hsa-miR-4438, hsa-miR-4441, hsa-miR-4443, hsa-miR-4446-3p, hsa-miR-4446-5p, hsa-miR-4447, hsa-miR-4448, hsa-miR-4450, hsa-miR-4452, hsa-miR-4453, hsa-miR-4454, hsa-miR-4455, hsa-miR-4457, hsa-miR-4458,
hsa-miR-4463, hsa-miR-4464, hsa-miR-4465, hsa-miR-4466, hsa-miR-4467, hsa-miR-4468, hsa-miR-4469, hsa-miR-4470, hsa-miR-4471, hsa-miR-4472, hsa-miR-4474-3p, hsa-miR-4474-5p, hsa-miR-4477a, hsa-miR-4477b, hsa-miR-4478, hsa-miR-448, hsa-miR-4480, hsa-miR-4481, hsa-miR-4482-3p, hsa-miR-4482-5p, hsa-miR-4483, hsa-miR-4484, hsa-miR-4485-5p, hsa-miR-4486, hsa-miR-4487,
hsa-miR-4488, hsa-miR-4489, hsa-miR-4490, hsa-miR-4491, hsa-miR-4492, hsa-miR-4493, hsa-miR-4494, hsa-miR-4495, hsa-miR-4496, hsa-miR-4497, hsa-miR-4498, hsa-miR-449a, hsa-miR-449b-3p, hsa-miR-449b-5p, hsa-miR-449c-5p, hsa-miR-4500, hsa-miR-4501, hsa-miR-4502, hsa-miR-4503, hsa-miR-4504, hsa-miR-4505, hsa-miR-4506, hsa-miR-4507, hsa-miR-450a-1-3p, hsa-miR-450a-2-3p,
hsa-miR-450a-5p, hsa-miR-450b-3p, hsa-miR-450b-5p, hsa-miR-4510, hsa-miR-4511, hsa-miR-4512, hsa-miR-4514, hsa-miR-4516, hsa-miR-4517, hsa-miR-4518, hsa-miR-4519, hsa-miR-451a, hsa-miR-451b, hsa-miR-452-3p, hsa-miR-452-5p, hsa-miR-4520-3p, hsa-miR-4521, hsa-miR-4522, hsa-miR-4523, hsa-miR-4524a-3p, hsa-miR-4524a-5p, hsa-miR-4524b-5p, hsa-miR-4525, hsa-miR-4526, hsa-miR-4527,
hsa-miR-4528, hsa-miR-4529-5p, hsa-miR-4530, hsa-miR-4531, hsa-miR-4533, hsa-miR-4534, hsa-miR-4536-5p, hsa-miR-4537, hsa-miR-4538, hsa-miR-4539, hsa-miR-454-3p, hsa-miR-454-5p, hsa-miR-4540, hsa-miR-455-3p, hsa-miR-455-5p, hsa-miR-4632-3p, hsa-miR-4632-5p, hsa-miR-4633-3p, hsa-miR-4635, hsa-miR-4637, hsa-miR-4638-3p, hsa-miR-4638-5p, hsa-miR-4639-3p, hsa-miR-4639-5p, hsa-miR-4640-5p,
hsa-miR-4641, hsa-miR-4642, hsa-miR-4643, hsa-miR-4644, hsa-miR-4645-5p, hsa-miR-4646-5p, hsa-miR-4647, hsa-miR-4648, hsa-miR-4649-3p, hsa-miR-4649-5p, hsa-miR-4650-3p, hsa-miR-4650-5p, hsa-miR-4651, hsa-miR-4652-3p, hsa-miR-4652-5p, hsa-miR-4653-3p, hsa-miR-4654, hsa-miR-4655-5p, hsa-miR-4656, hsa-miR-4657, hsa-miR-4658, hsa-miR-4659a-3p, hsa-miR-4659b-3p, hsa-miR-466, hsa-miR-4660,
hsa-miR-4661-3p, hsa-miR-4662a-3p, hsa-miR-4662b, hsa-miR-4664-5p, hsa-miR-4665-5p, hsa-miR-4666a-3p, hsa-miR-4666a-5p, hsa-miR-4666b, hsa-miR-4667-3p, hsa-miR-4667-5p, hsa-miR-4668-3p, hsa-miR-4668-5p, hsa-miR-4670-3p, hsa-miR-4671-3p, hsa-miR-4671-5p, hsa-miR-4672, hsa-miR-4673, hsa-miR-4675, hsa-miR-4676-3p, hsa-miR-4676-5p, hsa-miR-4677-3p, hsa-miR-4678, hsa-miR-4679, hsa-miR-4680-3p, hsa-miR-4680-5p,
hsa-miR-4681, hsa-miR-4682, hsa-miR-4683, hsa-miR-4684-5p, hsa-miR-4685-3p, hsa-miR-4685-5p, hsa-miR-4686, hsa-miR-4688, hsa-miR-4689, hsa-miR-4690-3p, hsa-miR-4691-3p, hsa-miR-4691-5p, hsa-miR-4692, hsa-miR-4693-3p, hsa-miR-4693-5p, hsa-miR-4694-3p, hsa-miR-4694-5p, hsa-miR-4695-3p, hsa-miR-4695-5p, hsa-miR-4696, hsa-miR-4697-3p, hsa-miR-4697-5p, hsa-miR-4698, hsa-miR-4699-3p, hsa-miR-4699-5p,
hsa-miR-4700-3p, hsa-miR-4700-5p, hsa-miR-4701-3p, hsa-miR-4701-5p, hsa-miR-4703-3p, hsa-miR-4703-5p, hsa-miR-4704-3p, hsa-miR-4704-5p, hsa-miR-4705, hsa-miR-4706, hsa-miR-4707-3p, hsa-miR-4708-3p, hsa-miR-4708-5p, hsa-miR-4709-3p, hsa-miR-4709-5p, hsa-miR-4710, hsa-miR-4711-3p, hsa-miR-4711-5p, hsa-miR-4712-3p, hsa-miR-4712-5p, hsa-miR-4713-5p, hsa-miR-4714-5p, hsa-miR-4715-3p, hsa-miR-4715-5p, hsa-miR-4716-3p,
hsa-miR-4716-5p, hsa-miR-4717-3p, hsa-miR-4717-5p, hsa-miR-4718, hsa-miR-4719, hsa-miR-4720-3p, hsa-miR-4720-5p, hsa-miR-4721, hsa-miR-4722-3p, hsa-miR-4722-5p, hsa-miR-4723-3p, hsa-miR-4723-5p, hsa-miR-4724-5p, hsa-miR-4725-3p, hsa-miR-4725-5p, hsa-miR-4726-3p, hsa-miR-4726-5p, hsa-miR-4727-3p, hsa-miR-4728-5p, hsa-miR-4729, hsa-miR-4731-3p, hsa-miR-4731-5p, hsa-miR-4732-3p, hsa-miR-4732-5p, hsa-miR-4733-3p
